microRNA set: 5730437C11Rik
Species: Mus musculus
Database: miEAA, NPInter mature

microRNAs (4):
- mmu-miR-370-3p
- mmu-miR-22-3p
- mmu-miR-331-3p
- mmu-miR-877-5p
